Disease: Carcinoma, Squamous Cell
Species: Homo sapiens
Database: Comparative Toxicogenomics Database
Identifier: MESH:D002294

Marker or mechanism genes (115):
- AFAP1L2 (actin filament associated protein 1 like 2): PMID 29059373
- AKT1 (AKT serine/threonine kinase 1): PMID 21351258
- ANXA1 (annexin A1): PMID 15274141
- ANXA2 (annexin A2): PMID 15274141
- ANXA5 (annexin A5): PMID 15274141
- APOBEC3B (apolipoprotein B mRNA editing enzyme catalytic subunit 3B): PMID 23852168
- AQP3 (aquaporin 3 (Gill blood group)): PMID 21401805
- ATM (ATM serine/threonine kinase): PMID 25125259
- BIRC5 (baculoviral IAP repeat containing 5): PMID 26432044
- CARD18 (caspase recruitment domain family member 18): PMID 22514692
- CCL2 (C-C motif chemokine ligand 2): PMID 25199511
- CCND1 (cyclin D1): PMID 26432044
- CDH1 (cadherin 1): PMID 17520682
- CDKN2A (cyclin dependent kinase inhibitor 2A): PMID 25125259
- CEBPA (CCAAT enhancer binding protein alpha): PMID 17510391, 21346772
- CLDN1 (claudin 1): PMID 33665778
- CREBBP (CREB binding lysine acetyltransferase): PMID 27158780
- CRYAB (crystallin alpha B): PMID 15274141
- CSNK2A1 (casein kinase 2 alpha 1): PMID 18572023
- CSNK2A2 (casein kinase 2 alpha 2): PMID 18572023
- CSNK2B (casein kinase 2 beta): PMID 18572023
- CTTN (cortactin): PMID 27148699
- CXCL8 (C-X-C motif chemokine ligand 8): PMID 15956251
- CYP1A2 (cytochrome P450 family 1 subfamily A member 2): PMID 22072123
- CYP1B1 (cytochrome P450 family 1 subfamily B member 1): PMID 22114726
- DSPP (dentin sialophosphoprotein): PMID 21103065
- EGFR (epidermal growth factor receptor): PMID 12942316, 22042947, 22948846
- ENO1 (enolase 1): PMID 15274141
- EP300 (EP300 lysine acetyltransferase): PMID 27158780
- ERCC2 (ERCC excision repair 2, TFIIH core complex helicase subunit): PMID 17687452
- FGFR1 (fibroblast growth factor receptor 1): PMID 22286583, 27794399
- FOXA1 (forkhead box A1): PMID 32717239
- GAPDH (glyceraldehyde-3-phosphate dehydrogenase): PMID 15274141
- GPX1 (glutathione peroxidase 1): PMID 15557674
- GREP1 (glycine rich extracellular protein 1): PMID 34652879
- GSTM1 (glutathione S-transferase mu 1): PMID 22072123
- HCAR2 (hydroxycarboxylic acid receptor 2): PMID 21655214
- HCAR3 (hydroxycarboxylic acid receptor 3): PMID 21655214
- HDAC1 (histone deacetylase 1): PMID 21527555
- HDAC2 (histone deacetylase 2): PMID 21527555
- HRAS (HRas proto-oncogene, GTPase): PMID 24224046, 25125259
- HSPA8 (heat shock protein family A (Hsp70) member 8): PMID 15274141
- HSPB1 (heat shock protein family B (small) member 1): PMID 15274141
- IL6 (interleukin 6): PMID 26372664
- INPP5A (inositol polyphosphate-5-phosphatase A): PMID 25759212
- ITGA5 (integrin subunit alpha 5): PMID 21401805
- ITGB1 (integrin subunit beta 1): PMID 21401805
- IVL (involucrin): PMID 18572023
- KLF5 (KLF transcription factor 5): PMID 27158780
- KNSTRN (kinetochore localized astrin (SPAG5) binding protein): PMID 25194279
- KRAS (KRas proto-oncogene, GTPase): PMID 19435901, 25125259
- KRT1 (keratin 1): PMID 18572023
- KRT10 (keratin 10): PMID 18572023
- KRT14 (keratin 14): PMID 16543248
- KRT6B (keratin 6B): PMID 15274141
- LGALS7 (galectin 7): PMID 15274141
- LGR6 (leucine rich repeat containing G protein-coupled receptor 6): PMID 28945253
- LORICRIN (loricrin cornified envelope precursor protein): PMID 18572023
- MAL (mal, T cell differentiation protein (MAL blood group)): PMID 19445022
- MAPK1 (mitogen-activated protein kinase 1): PMID 21401805
- MAPK3 (mitogen-activated protein kinase 3): PMID 21401805
- MET (MET proto-oncogene, receptor tyrosine kinase): PMID 22948846
- MIR205 (microRNA 205): PMID 21563230
- MMP9 (matrix metallopeptidase 9): PMID 18572023
- MRPL13 (mitochondrial ribosomal protein L13): PMID 15274141
- MS4A1 (membrane spanning 4-domains A1): PMID 22514692
- MT1: PMID 16543248
- MT1A (metallothionein 1A): PMID 17418620
- MYC (MYC proto-oncogene, bHLH transcription factor): PMID 26432044
- NCOA3 (nuclear receptor coactivator 3): PMID 20852035
- NFE2L2 (NFE2 like bZIP transcription factor 2): PMID 18572023
- NOTCH1 (notch receptor 1): PMID 27923803
- NOTCH2 (notch receptor 2): PMID 27923803
- NOTCH3 (notch receptor 3): PMID 27923803
- NOTCH4 (notch receptor 4): PMID 27923803
- PGAM1 (phosphoglycerate mutase 1): PMID 15274141
- PIK3CA (phosphatidylinositol-4,5-bisphosphate 3-kinase catalytic subunit alpha): PMID 24224046
- PPIA (peptidylprolyl isomerase A): PMID 15274141
- PRKDC (protein kinase, DNA-activated, catalytic subunit): PMID 25125259
- PRTFDC1 (phosphoribosyl transferase domain containing 1): PMID 17599052
- PTGER1 (prostaglandin E receptor 1): PMID 21739481
- PTGS2 (prostaglandin-endoperoxide synthase 2): PMID 16543248, 18202791
- PTK2 (protein tyrosine kinase 2): PMID 21401805, 25199511
- PTPN11 (protein tyrosine phosphatase non-receptor type 11): PMID 26432044
- PYCARD (PYD and CARD domain containing): PMID 16778195
- RACK1 (receptor for activated C kinase 1): PMID 15274141
- RAD52 (RAD52 DNA repair protein): PMID 26013599
- RARB (retinoic acid receptor beta): PMID 17549354
- RASA1 (RAS p21 protein activator 1): PMID 27158780
- RNF168 (ring finger protein 168): PMID 34873829
- SEM1 (SEM1 26S proteasome subunit): PMID 18922899
- SERPINB3 (serpin family B member 3): PMID 15274141
- SFN (stratifin): PMID 15274141
- SIRT3 (sirtuin 3): PMID 21472714
- SLC45A2 (solute carrier family 45 member 2): PMID 19578363
- SOD2 (superoxide dismutase 2): PMID 12543247, 15274141
- SOX2 (SRY-box transcription factor 2): PMID 19801978
- SPRR1A (small proline rich protein 1A): PMID 8617999
- STAT3 (signal transducer and activator of transcription 3): PMID 17566705, 26432044
- STK11 (serine/threonine kinase 11): PMID 17676035
- TGFB1 (transforming growth factor beta 1): PMID 20852150
- TIAM1 (TIAM Rac1 associated GEF 1): PMID 27862620
- TP53 (tumor protein p53): PMID 16543248, 19435901, 25125259, 27923803
- TP63 (tumor protein p63): PMID 21527555
- TPI1 (triosephosphate isomerase 1): PMID 15274141
- TSC1 (TSC complex subunit 1): PMID 18538015
- TSC2 (TSC complex subunit 2): PMID 18538015
- TYMS (thymidylate synthetase): PMID 16280240
- UBA1 (ubiquitin like modifier activating enzyme 1): PMID 19014429
- UBA7 (ubiquitin like modifier activating enzyme 7): PMID 19014429
- UMPS (uridine monophosphate synthetase): PMID 16757204
- VDAC2 (voltage dependent anion channel 2): PMID 15274141
- VEGFA (vascular endothelial growth factor A): PMID 15956251, 26432044
- WWOX (WW domain containing oxidoreductase): PMID 17575124
- XPC (XPC complex subunit, DNA damage recognition and repair factor): PMID 27777383

Therapeutic target genes (6):
- TERC (telomerase RNA component): PMID 16051514
- SOD2 (superoxide dismutase 2): PMID 12543247, 15274141
- AREG (amphiregulin): PMID 11237771
- PTK2 (protein tyrosine kinase 2): PMID 21401805, 25199511
- HGF (hepatocyte growth factor): PMID 21273587
- IFNA2 (interferon alpha 2): PMID 17172406
